Relations of Homo sapiens ERCC6L2 in curated interaction databases, through Pathway Commons

ERCC6L2 interacts with CBX6 (IntAct) [PMID 21282530]; CYREN (IntAct/BioGRID) [PMID 25416956, 32296183]; HNRNPA1L2 (IntAct/BioGRID) [PMID 30021884]; NEK6 (BioGRID) [PMID 20873783]; RPL24 (IntAct/BioGRID) [PMID 30021884]; TCP11L1 (IntAct/BioGRID) [PMID 32296183]; UBE3A (IntAct) [PMID 29426014]; VIRMA (BioGRID) [PMID 29507755].